Disease: pancreatitis
Species: Xenopus laevis
Database: Alliance of Genome Resources disease annotations
Description: A pancreas disease that is characterized by inflammation of the pancreas.
Identifier: DOID:4989
Synonyms: pancreatitides
Parent terms: is a pancreas disease; is a Inflammation
Child terms with annotated genes: chronic pancreatitis (23); acute pancreatitis (15); alcoholic pancreatitis (7)
Evidence codes: IEA electronic annotation

Associated genes (9):
- ccl5.L (chemokine (C-C motif) ligand 5 L homeolog): implicated via orthology, IEA based on CCL5 (Hsa)
- prss1.L (serine protease 1 L homeolog): implicated via orthology, IEA based on PRSS1 (Hsa)
- vcam1.S (vascular cell adhesion molecule 1 S homeolog): marker via orthology, IEA based on VCAM1 (Hsa)
- egf.L (epidermal growth factor L homeolog): marker via orthology, IEA based on EGF (Hsa)
- ccl5.S (chemokine (C-C motif) ligand 5 S homeolog): implicated via orthology, IEA based on CCL5 (Hsa)
- vcam1.L (vascular cell adhesion molecule 1 L homeolog): marker via orthology, IEA based on VCAM1 (Hsa)
- prss1.2.S (protease, serine, 1 (trypsin 1), gene 2 S homeolog): implicated via orthology, IEA based on PRSS1 (Hsa)
- pdgfb.L (platelet derived growth factor subunit B L homeolog): marker via orthology, IEA based on PDGFB (Hsa)
- pdgfb.S (platelet derived growth factor subunit B S homeolog): marker via orthology, IEA based on PDGFB (Hsa)

Further genes annotated to more specific terms (37):
bmi1.S, rnf2.S, ngfr.S, apoa4.L, il1b.S, serpina1.S, cck.S, vwf.L, dll1.L, jag1.L, f3.L, serpinc1.L, rnf2.L, ca2.L, cck.L, serpina1.L, bmi1.L, ca2.S, prss2.L, proc.S, f3.S, serpinc1.S, ca1.L, apoa4.S, il10.S,
proc.L, jag1.S, serpine1.S, ngfr.L, il10.L, serpine1.L, cftr.S, cftr.L, ctrc.L, il1b.L, dll1.S, f7.S
